HP_ABNORMAL_BRANCHING_PATTERN_OF_THE_AORTIC_ARCH
Homo sapiens, MSigDB 2026.2.Hs, Human Phenotype Ontology

Abnormal branching pattern of the aortic arch. A deviance from the norm of the origin or course of the right brachiocephalic artery, the left common carotid artery, the left subclavian artery or the proximal vertebral arteries. [HPO_CONTRIBUTOR:DDD_dbrown]

Exact source: HP:0011587

Members (36):
ACVR2B, CFAP53, CHD7, CIROP, CLXN, CREBBP, CRELD1, DGCR2, DGCR6, DGCR8, DNAH1, DNAH9, EMILIN1, EP300, ESS2, FLT4, GBA1, GDF1, IFT56, IPO8, MED16, MMP21, PIK3R2, PKD1L1, PLD1,
PLXND1, SF3B2, SRSF1, STRA6, TBCK, TBX1, TELO2, TMEM260, WDR26, WT1, ZMYM3
